# Lymphangioma

Organism: Homo sapiens
Source: Enrichr library Rare Diseases GeneRIF Gene Lists
Set type: genes associated with a disease
Resource: https://www.ncbi.nlm.nih.gov/gene/about-generif

Genes (9):
FLT4, KDR, PECAM1, PIK3CA, PROX1, PTPN11, SERPINE1, VEGFC, WT1
